# MTERF4 (mitochondrial transcription termination factor 4)

Organism: Homo sapiens
Source: ChEA3 tissue library, skin
Content: genes co-expressed with the factor in samples of this tissue

Co-expressed genes (300):
FAM216B, FABP6, CFAP144, DRC9, DYNLRB2, SCGB2A1, TEKT1, APOBEC4, MTRNR2L3, RP5-926E3.1, ARMC3, C6orf118, TTLL9, MS4A8, CR392000.1, RP11-467J12.4, CFAP90, ROPN1L, SFTPA2, TTC29, DNAI2, UBXN10, TEX26, CIMAP3, RAD17P1,
SPATS1, TTLL6, DNAI1, RP11-747H12.7, AGR3, OR13E1P, RP11-483M24.2, AC073109.2, SQSTM1P1, INSL5, ADGB, CCDC81, CTC-325H20.7, CFAP100, MTND4LP24, DNAI7, YBX1P7, VN1R51P, MTCO1P7, MTCO3P28, DNALI1, RP11-308D16.1, ZFP3, RP11-346M5.1, PPP1R42,
RP11-292B8.2, DRC3, CFAP70, MTATP6P11, KIF27, C20orf96, RP11-747H12.4, C11orf97, C1orf141, CFAP276, RIIAD1, LRRC9, SLC16A12, AMELX, RP11-402J7.2, RP11-203L2.3, ZBBX, DNAH11, CRISP2, CCDC74B, RPS24P14, LRRC10B, ARMC2, FBXO36, IQCK,
OR7E47P, RP11-321E8.8, RP11-639F1.3, SPEF1, CFAP126, CATSPERD, CCDC17, SPMIP6, CIMIP1, EIF4BP2, CRH, RP13-383K5.4, EFHC2, TMEM232, CFAP73, H4C7, RP11-756P10.7, CFAP96, DNAH12, CTC-303L1.1, SPATA6, FAM181A, RP11-1396O13.22, CTB-16J4.1, OR5K3,
RP11-747H7.1, ANKRD45, RP4-665N4.4, SFTPB, IFT38, SPDYE19P, IPCEF1, BPIFB1, RP11-728K20.1, SF3A3P1, RP11-342A23.1, KIAA0825, MAP6, RBM17P2, UNC5C, DCDC1, CFAP43, RPSAP67, WDR86, LDLRAD1, KIF9, LRRC46, KCTD9P4, GSAP, RSPH4A,
AC007875.2, RPS7P3, HYDIN, AL365273.1, RP11-165H4.2, VTI1BP4, ERLN, SUSD4, IQUB, ZNF736P11Y, AC006014.8, CCDC78, VWA3A, CTD-2020P22.1, RP3-509I19.6, LRRIQ1, RP11-481N16.1, BEND5, MAML3, CLXN, CCDC40, C6, ZNF564, SFR1P1, DYNLT4,
SNRPCP3, CHST9, CEP126, CRACDL, PLEKHS1, TMEM14EP, MAPK15, SPEF2, BBOF1, KCNRG, NUDT17, ZNF519P1, RP1, ICA1L, FRMPD2B, NEK11, LCA5L, SCGB1A1, MTAPP1, RP11-460N20.4, AC007679.4, ZNF8-ERVK3-1, TRNAU1AP, CYP4F29P, MARK3P1,
AF196972.3, RP11-11A9.1, DTHD1, LRRC71, SLC9C2, ERICH3, RSPH10B, POU2AF3, SNTN, RPS3AP30, DYNLT5, HOATZ, CFAP161, C10orf55, ZNF663P, CLCNKB, CD200R1L, SERPINI2, CFAP95, TRIM38, DNAH3, SNRPCP14, RPS15AP18, DOC2A, DNAH5,
PIGZ, CROCC2, ACTR3C, CABCOCO1, HMGB3P7, TMEM74B, NXF2B, CFAP91, ECRG4, HNRNPA1P17, ECT2L, DNAH10, AC073869.2, HLA-J, ZNF500, DYDC2, DYNLT1, MTCO1P48, AC136289.1, SPAG17, AC004076.7, ZNF646P1, CFAP52, RP11-113C12.4, SDR42E2,
STOX1, FGF20, AC138517.4, AC016772.4, ACR, SLC4A1APP2, CAPSL, CDHR3, NPIPB7, PVRIG2P, DNAH7, ANKRD20A11P, CCDC190, DLEC1, DRC7, CAPN13, HSFY2, DNAH6, ITIH4, SPACA9, MUC16, RPGRIP1L, MTND4P16, SCGB3A1, CTAGE4,
MAP2K4P1, RD3, ANKUB1, FMO2, CFAP47, RP11-507K13.6, HS6ST2, PATL2, RHOXF1, SRD5A2, SPATA17, PCDHGA7, DNAH2, TMEM190, RPL21P123, MTND4P9, GAPDHP55, MUC4, CCDC39, RP11-405F3.2, INSL3, ODAD1, ARMH3, SNRPCP13, CCDC60,
GCNT1P1, CA1, DLEU7, DNAL1, STPG2, MAP3K13, RPS3AP29, AKR1C5P, NKAPP1, LRRC70, OSBPL6, SLC6A20, TRDMT1, ZNF723, LILRA4, PLEKHG7, LAIR1, FOXJ1, NPIPA7, PTRH1, SAXO2, STOML3, PSMA6, RPL6P7, RBM17P3
